microRNA set: memory (GO:0007613)
Species: Rattus norvegicus
Database: miEAA, GO Annotations indirect mature

microRNAs (29):
- rno-miR-132-3p
- rno-miR-9a-3p
- rno-miR-139-5p
- rno-miR-10b-5p
- rno-miR-182
- rno-miR-21-5p
- rno-miR-216a-5p
- rno-miR-26a-5p
- rno-miR-206-3p
- rno-miR-187-3p
- rno-miR-351-5p
- rno-miR-134-5p
- rno-let-7d-5p
- rno-miR-30e-5p
- rno-miR-30a-5p
- rno-miR-124-3p
- rno-miR-25-3p
- rno-miR-212-3p
- rno-miR-292-5p
- rno-miR-144-3p
- rno-miR-21-3p
- rno-miR-181a-5p
- rno-miR-26b-5p
- rno-miR-34a-5p
- rno-miR-320-3p
- rno-miR-195-5p
- rno-miR-376b-5p
- rno-miR-1-3p
- rno-miR-203a-3p
